Organism: Homo sapiens
Source: Harmonizome dataset HPO Gene-Disease Associations
Set type: phenotype
Association: gene-phenotype associations by mapping disease genes to disease phenotypes
Measurement: association by data aggregation

Genes (245):
ABCA1, ABCC6, ABCD1, ADA2, ADAR, AFG3L2, AIFM1, AIMP1, AIPL1, ALAD, ALDH3A2, ALS2, ANOS1, AP1S2, APOA1, ARFGEF2, ARG1, ARHGAP31, ARSA, ARX, ATL1, ATP13A2, ATP1A2, ATP1A3, ATP8A2,
ATRX, AUH, B3GALNT2, B3GALT6, BCAP31, BSCL2, C4A, C9orf72, CA8, CACNA1A, CBS, CCT5, CDKL5, CEP290, CHD7, CLPP, COASY, COL4A1, COL4A2, CPT1A, CRB1, CRX, CTC1, CTLA4, CYP2U1,
CYP7B1, DDHD1, DDHD2, DNASE1L3, DOCK6, DOCK8, DPYD, DUSP6, EDNRB, EMX2, EOGT, ERLIN2, EXT1, EXT2, FEZF1, FGF17, FGF8, FGFR1, FKRP, FKTN, FLRT3, FOXG1, FUCA1, GABRD, GAN,
GBA1, GBE1, GCDH, GDF3, GDF6, GJA1, GJB1, GJB2, GJB6, GJC2, GMPPB, GNAQ, GUCY1A1, GUCY2D, HARS2, HESX1, HLA-B, HLA-DPB1, HMBS, HPRT1, HS6ST1, HSD17B4, HSPD1, IDUA, IFIH1,
IKBKG, IL10, IL12RB2, IL17RD, IL23R, IMPDH1, IQCB1, KCNAB2, KCNJ13, KCNT1, KDM5C, KISS1R, L1CAM, LAMB2, LARGE1, LARS2, LCA5, LRAT, MECP2, MEFV, MEOX1, MLH1, MMUT, MSH2, MSH6,
MT-ATP8, MT-CO1, MT-CO2, MT-CO3, MT-ND1, MT-ND4, MT-ND5, MT-ND6, MT-TF, MT-TH, MT-TL1, MT-TQ, MT-TS1, MT-TS2, MT-TW, MTPAP, MTRFR, NAGA, NF1, NIPA1, NMNAT1, NOD2, NOTCH1, NOTCH3, NSMF,
NTNG1, OPA3, OTX2, PAH, PAX3, PDGFRB, PDHX, PEX7, PHYH, PLP1, PMS2, PNP, PNPLA6, POLG, POMGNT1, POMT1, POMT2, PQBP1, PRDM16, PRF1, PRNP, PROK2, PROKR2, PRPS1, PRRT2,
PRTN3, PTEN, PTPN22, RANBP2, RASA1, RBPJ, RD3, RDH12, REEP1, RNASEH2A, RNASEH2B, RNASEH2C, RNF216, RPE65, RPGRIP1, RRM2B, RTN2, SAMHD1, SCN1A, SEMA3A, SHH, SIX3, SKI, SLC12A6, SLC16A2,
SLC19A3, SLC1A3, SLC25A15, SLC2A1, SLC30A10, SLC33A1, SMARCB1, SOX10, SOX2, SOX3, SPART, SPAST, SPATA7, SPG11, SPG21, SPG7, SPRY4, SQSTM1, STAT4, STUB1, STXBP1, SUOX, TACR3, TBC1D24, TFG,
TLR4, TNFRSF11A, TP53, TREX1, TSC1, TTC19, TTPA, TTR, TUBB2B, TULP1, VAMP1, VHL, VLDLR, WASHC5, WDR11, WDR45, WDR62, WDR81, ZFP90, ZFYVE26

Gene set: weakness due to upper motor neuron dysfunction
Paralysis of voluntary muscles means loss of contraction due to interruption of one or more motor pathways from the brain to the muscle fibers. Although the word paralysis is often used interchangeably to mean either complete or partial loss of muscle strength, it is preferable to use paralysis or plegia for complete or severe loss of muscle strength, and paresis for partial or slight loss. Paralysis due to lesions of the principle motor tracts is related to a lesion in the corticospinal, corticobulbar or brainstem descending (subcorticospinal) neurons. (Human Phenotype Ontology, HP_0010549)
Link: http://compbio.charite.de/hpoweb/showterm?id=HP:0010549
